# GATA3 (GATA binding protein 3)

Organism: Homo sapiens
Source: ChEA3 tissue library, ovary
Content: genes co-expressed with the factor in samples of this tissue

Co-expressed genes (300):
CRH, IRX2-DT, TPSP2, FOXI1, DUSP13B, PSMD6, CYP4F22, EEF1A2, IRX2, RPSAP53, ATP5F1AP2, RPSAP17, NME1-NME2, VGF, CTD-2086L14.1, PPIAP14, PRDX1P1, RTN4RL1, RPSAP66, LIN7A, RP11-77O7.1, SPMAP2, MAOB, IRX4, CTD-2576F9.1,
TRIM37, RNFT1P3, AC073900.4, BATF, RPL7AP58, HEATR6, RPL23AP48, RP11-514P8.7, PPM1D, SULT2B1, RP11-64K12.1, CIB3, CLPSL2, RPSAP10, UBE2HP1, SMARCD2, EEF1GP1, SPTSSA, RPS17P13, RPL10P15, G6PD, SLC25A5P6, RPSAP29, HSPB1P2, RPSAP19,
RPL36AP39, RPSAP39, CYCSP39, RPS8P10, SPTSSB, AC004129.9, RP11-646D13.1, MRPL35P2, RP11-283C24.2, PPIAP31, RP11-745A24.2, RPL17P43, RPS24P8, RP11-983G14.3, MSRB2, KRT18P28, RPL7AP4, KLF17P2, NCOA3, EEF1B2P4, RPL7AP25, RPL36AP45, RPSAP32, PHB1P20, NHP2P2,
CTC-550B14.1, KRT18P25, RPL7AP66, DBNDD1, RHOD, KRT18P10, CDK7P1, PPIAP23, HSPB1P1, RP11-324J13.1, RPSAP43, RPL23AP96, AC007365.4, RPSAP7, PFDN4, AC104843.3, RP11-621K7.1, EIF4A1P4, BOLA1, AC073072.7, RPL12P41, BCAS2, RPL12P10, RP11-107F6.4, RP11-371A22.1,
SPATA2L, RPSAP8, CTD-2192J16.15, RPL4P1, KRT32, RP11-184C23.1, AC018755.16, RPSAP5, SULF2, RPSAP76, RPS17P2, ATP5F1EP2, ZNRF1, NELFCD, KRT18P35, LRRC10B, RPSAP46, TNFRSF18, NOC2LP1, RPSAP45, ATP6AP1, ZG16B, RPL13P, SYT12, RP11-435F13.2,
RPL23AP37, THOC7, KRT18P50, KB-1683C8.1, TRBV20OR9-2, RP11-448N11.2, NMB, IRX5, NHERF1, RPL13P12, IGHE, ELF5, MCCC2, RPL9P31, RAD51C, RPS15AP40, RP11-133K1.1, UGT1A8, PPDPF, NTRK2, ANXA9, RPL7AP14, KRT18P68, AC019050.1, RPL4P2,
RPSAP49, SP6, RP11-630I5.1, RPSAP14, HPDL, KRT18P39, RPSAP42, MRPL41, LMTK3, RPSAP3, ARMC10P1, RP4-612B15.2, TUBD1, RPS6KB1, PHB1P11, RPS2P48, RP11-1085N6.1, RPL7AP6, N4BP3, RP11-507E23.1, GYG1P3, RPL18P11, AP1S1, BTF3P8, NME2,
RPS2P55, RP11-134F2.7, GOLT1A, PHB1P3, RPSAP47, FAM131C, NHP2, RPSAP27, PIAS3, RP11-183G22.1, RPL12P26, RP11-227H15.7, RPL5P8, RP11-462L8.2, APPBP2, RHOV, RPL12P19, RP11-140L24.3, RPSAP15, RPS10P27, KRT18P19, RP5-1106E3.1, CEP15, RPS2, RPS15AP1,
AC005017.2, SYT3, RPL23AP77, RP11-389O22.5, ACOT4, RPL7AP31, RPL24P2, SDSL, ASCL2, UQCRFS1P1, BTF3P5, RP11-6K23.1, TDRKH, AP000620.1, RPSAP54, INAFM1, RPL7AP57, RPSAP40, CCDC47, RP11-8J23.1, RP11-10G12.1, HMGN2P13, ARHGDIG, RPSAP2, RP11-51F16.8,
SH3BGRL, C2CD4D, ST6GALNAC4, RP11-1O7.1, FAM178B, TACO1, RPL36AP51, INPP5J, RPL7AP30, RP11-399E6.2, KRT18, RP11-242C24.2, RPL36AP10, RP11-438P9.2, KRT8P8, RPS23P9, ATP5F1E, RPS7P14, GDPD3, KRT18P3, RPL12P35, TPT1P6, RAB3A, KRT8P7, KRT18P64,
RPS4XP20, H2AJ, RP11-346C16.4, KRT18P65, RP11-24H1.1, RPL35P1, RP11-459A10.1, DPP3, NAP1L1P3, RPSAP1, GPR150, RP11-463O9.1, RPS2P7, ASS1P9, CBX1P4, CTD-2325A15.3, EEF1GP2, KRT18P42, RP11-5P22.1, RP11-941H19.1, FTSJ3, CTD-2186M15.1, RPL12P2, RPSAP4, METRN,
KRT8P20, RP11-93L14.1, CH507-9B2.3, RPL13P2, COX6B1P4, RPL12P34, TMEM52, RPL7AP11, TMEM205, GALNT6, BMP5, GJC3, LAD1, RPS3AP41, RPL13AP2, RPL31P63, CNIH2, USP32, GRB2, RPL37P23, RP11-58K22.2, RP1-89D4.1, APRT, ALG1L1P, PISD
